microRNA set: Highly expressed in B cell germinal center
Species: Mus musculus
Database: miEAA, Cellular miRNAome Highly expressed mature

microRNAs (11):
- mmu-let-7c-5p
- mmu-let-7f-5p
- mmu-miR-142a-5p
- mmu-miR-148a-3p
- mmu-miR-16-5p
- mmu-miR-181a-5p
- mmu-miR-191-5p
- mmu-miR-21a-5p
- mmu-miR-28a-3p
- mmu-miR-486a-5p
- mmu-miR-92a-3p
